Organism: Macaca mulatta
Source: Gene Ontology annotations
Aspect: molecular function
Evidence codes: IBA biological aspect of ancestor; IEA electronic annotation

Genes annotated directly (3):
- ADRA2A (adrenoceptor alpha 2A): enables, IBA; IEA
- ADRA2C (adrenoceptor alpha 2C): enables, IBA; IEA
- ADRA2B (adrenoceptor alpha 2B): enables, IBA; IEA

GO term: alpha2-adrenergic receptor activity
Combining with epinephrine or norepinephrine to initiate a change in cell activity via activation of a G protein, with pharmacological characteristics of alpha2-adrenergic receptors; the activity involves transmitting the signal to the Gi alpha subunit of a heterotrimeric G protein.
Identifier: GO:0004938
Synonyms: alpha2 adrenoceptor
Parent terms: is a alpha-adrenergic receptor activity
